GO term: serine-type aminopeptidase activity
Species: Mus musculus
Database: Gene Ontology annotations
Description: Catalysis of the hydrolysis of a single N-terminal amino acid residue from a polypeptide chain by a catalytic mechanism that involves a catalytic triad consisting of a serine nucleophile that is activated by a proton relay involving an acidic residue (e.g. aspartate or glutamate) and a basic residue (usually histidine).
Identifier: GO:0070009
Parent terms: is a aminopeptidase activity; is a serine-type exopeptidase activity
Aspect: molecular function
Evidence codes: IEA electronic annotation; ISO sequence orthology

Genes annotated directly (1):
- F11 (coagulation factor XI): enables, ISO; IEA
